microRNA set: negative regulation of necrotic cell death (GO:0060547)
Species: Mus musculus
Database: miEAA, GO Annotations mature

microRNAs (2):
- mmu-miR-223-3p
- mmu-miR-223-5p
